phosphoribosylformylglycinamidine cyclo-ligase activity
Sus scrofa, Gene Ontology annotations

Catalysis of the reaction: 2-(formamido)-N(1)-(5-phospho-D-ribosyl)acetamidine + ATP = 5-amino-1-(5-phospho-D-ribosyl)imidazole + ADP + 2 H+ + phosphate.

Identifier: GO:0004641
Parent terms: is a cyclo-ligase activity
Aspect: molecular function
Evidence codes: IBA biological aspect of ancestor; IEA electronic annotation

Genes annotated directly (1):
- GART (phosphoribosylglycinamide formyltransferase, phosphoribosylglycinamide synthetase, phosphoribosylaminoimidazole synthetase): enables, IEA; IBA
